Organism: Xenopus tropicalis
Source: Gene Ontology annotations
Aspect: biological process
Evidence codes: IBA biological aspect of ancestor; IEA electronic annotation

Genes annotated directly (3):
- dhrs3 (dehydrogenase/reductase (SDR family) member 3): involved in, IBA
- rdh5 (retinol dehydrogenase 5): involved in, IBA
- rpe65 (retinal pigment epithelium-specific protein 65kDa): acts upstream of or within, IEA

Further genes annotated to more specific terms (25):
bco2l, bco2, adh7, arhgdig, LOC100486839, aldh1a2, rdh13, rdh10, cyp26c1, adh1b, adh1, adh6, lrat, bco1, dhrs9, cyp26a1, adh1c, adh1a, aldh1a3, retsat, rdh8, cyp26b1, aldh1a1, rbp1, aldh8a1

GO term: retinoid metabolic process
The chemical reactions and pathways involving retinoids, any member of a class of isoprenoids that contain or are derived from four prenyl groups linked head-to-tail. Retinoids include retinol and retinal and structurally similar natural derivatives or synthetic compounds, but need not have vitamin A activity.
Identifier: GO:0001523
Synonyms: retinoid metabolism
Parent terms: is a diterpenoid metabolic process
Child terms with annotated genes: vitamin A metabolic process (2); retinol metabolic process (12); retinoic acid metabolic process (17); retinal metabolic process (5)
